# type B pancreatic cell maturation (GO:0072560)

Organism: Mus musculus
Source: miEAA, GO Annotations indirect mature

microRNAs (19):
- mmu-miR-669b-5p
- mmu-miR-5101
- mmu-miR-466d-5p
- mmu-miR-466l-5p
- mmu-miR-466a-5p
- mmu-miR-694
- mmu-miR-466e-5p
- mmu-miR-1187
- mmu-miR-297c-5p
- mmu-miR-466i-5p
- mmu-miR-129-5p
- mmu-miR-741-3p
- mmu-miR-297b-5p
- mmu-miR-297a-5p
- mmu-miR-466f
- mmu-miR-511-3p
- mmu-miR-466p-5p
- mmu-miR-1198-5p
- mmu-miR-466k
